# mmu-miR-302a-3p

Organism: Mus musculus
Source: DIANA-TarBase v9

Targets supported by HITS-CLIP (232):
Srp72, Nptn, Tfrc, Tmem184b, Klhl42, Il6ra, Polk, Wipf1, Virma, Gm20716, Rreb1, Ilf3, Usp32, Cltc, Rpl4, Gm26965, Pdcd11, Atf4, Trappc10, Fam169a, Tbl1xr1, Kat6a, Usp9x, Zfp60, Rps3,
Ankrd49, Nup88, Stk11, Dtymk, Trip12, Gtf3c1, Zfp846, Rasgrp1, Gga1, Nlrp12, Ubash3b, Cbx6, Cish, Mtfr1, Igf2bp1, Simc1, Xpo1, Mad2l1, Paip2, Anapc5, Stip1, Uqcc1, Eif5, Hinfp, Cotl1,
Rab8b, Matr3, Ube2d1, Zranb3, Sf3b1, Stk4, Mob3a, Birc6, Zfp800, Cd37, Tardbp, Tpcn1, Mfsd2a, Slc26a2, Eif4g1, Samtor, Bcl2, Fosl2, Bod1l, Epn1, Zfp568, Ftsj3, Senp3, Abca1, Polq,
Trp53inp1, Lars1, Slc6a6, Ncoa7, Rtn4, Psap, Fam43a, Ptges3, Mfsd12, Braf, Mcm3, Rasgrp2, Osm, Rfxap, Tnfrsf12a, Fbxw8, Riok3, Enc1, Gpr107, Zbtb26, Atp5f1a, Setd7, Ell2, Zfp592, Eif4g2,
Macf1, Atg13, Dusp4, Sri, Adamtsl3, Sec24c, Trim71, Scaf11, Rrm2, Zeb1, Mki67, Rragd, Klf6, Pdxk, Dgka, Alg9, Tnrc6a, Arid4b, Prkaa1, Ampd3, Rev3l, Tmem248, Plag1, Agfg1, Dcp2,
Hbegf, Fzd10, Impdh1, Vcpip1, Rras2, Rflnb, Hdac6, Emc6, Adm, Scd2, Ninl, Ddit4, Ube2b, Clic4, Slc35a2, Pfkp, Zbtb38, Pals2, Nfyb, Naa50, Plxnb1, Bri3bp, Reep3, Pom121, Cops2,
Hsp90ab1, Slmap, Atf5, Mat2a, Kmt2d, Slc22a23, Prr5, Epc2, Adnp, Anxa6, Otud4, Myo6, Tek, Dnajc3, Pik3c2b, Rps5, Ube2j1, Pim1, Cct2, Jarid2, Kremen1, Tars1, Plekha3, A130010J15Rik, Tecpr1,
Zfp36l2, Supt4a, Nup54, G2e3, Atp6v1b2, Sos1, Pdxdc1, Mtch1, Zfp58, Lyar, Trim25, Kit, Sgpl1, Tmem64, Irf1, Srpk1, Zfp740, Peg3, Mbnl1, 6030458C11Rik, Mtmr3, Ahcyl2, Tmem176a, Sfpq, Cmtm6,
Txnip, N4bp1, Setd5, Ssh1, Cct5, Cs, Mt1, Zcchc24, Otud6b, Ppp1r18, Alyref, Hmgcs1, Ssb, Rpap1, Alkbh5, Zfp871, Chd6, F2r, Arid5b, Ip6k1, Actb, Rab35, Pon2, Zfp367, Yipf3,
Pisd, Id3, Eif4a1, Usb1, Cpsf6, Nucleolin, Kpna6
